Myocardial Infarction
Homo sapiens, Enrichr library Elsevier Pathway Collection

Set type: genes taking part in a curated pathway
Resource: http://www.transgene.ru/disease-pathways/

Genes (74):
AGER, AKT1, APAF1, ATF4, ATF6, ATG13, BAX, BCL2, BCL2L1, BIRC2, BIRC3, BIRC5, CACNA1C, CACNA2D1, CACNB2, CANX, CASP12, CASP3, CASP8, CASP9, CHUK, CTSA, CTSB, CTSH, CYCS,
DDIT3, DIABLO, EIF2AK3, ERN1, FADD, HMGB1, HSP90B1, HSPA5, HSPD1, IKBKB, IKBKG, IRAK1, IRAK4, KRAS, MAP2K3, MAP2K4, MAP3K5, MAP3K7, MAPK10, MAPK8, MAPK9, MMP1, MMP2, MMP3, MMP9,
MTOR, MYD88, NFKBIA, PDPK1, PIK3CA, PIK3R1, RB1CC1, RIPK1, RIPK3, SLC2A12, TGFB1, TICAM1, TICAM2, TIMP1, TIMP2, TLR4, TNF, TNFRSF1A, TRADD, TRAF2, TRAF6, VDAC1, XBP1, XIAP
